# primary ciliary dyskinesia 32

Organism: Rattus norvegicus
Source: Rat Genome Database disease ontology annotations
Evidence codes: ISO sequence orthology

A primary ciliary dyskinesia that is characterized by autosomal recessive inheritance with near absence of radial spokes, respiratory distress in term neonates, impaired mucociliary clearance, chronic respiratory infections, bronchiectasis, and infertility and has material basis in homozygous or compound heterozygous mutation in the RSPH3 gene on chromosome 6q25.

Genes annotated directly (1):
- Rsph3 (radial spoke head 3): ISO from OMIM; ISO from ClinVar PMID:16199547

Identifier: DOID:0110603
Synonyms: CILD32; CILIARY DYSKINESIA, PRIMARY, 32, WITHOUT SITUS INVERSUS
Parent terms: is a primary ciliary dyskinesia
